basal ganglia calcification
Drosophila melanogaster, Alliance of Genome Resources disease annotations

A basal ganglia disease characterized by the presence of abnormal calcium deposits of unknown cause in the brain; has symptom dementia, psychosis, mood swings and loss of acquired motor skills.

Identifier: DOID:0060230
Synonyms: Fahr disease
Parent terms: is a calcinosis; is a basal ganglia disease
Child terms with annotated genes: Aicardi-Goutieres syndrome (6)
Evidence codes: IEA electronic annotation

Associated genes (8):
- CG2691 (uncharacterized protein): implicated via orthology, IEA based on RRP12 (Hsa)
- CG7536 (uncharacterized protein): implicated via orthology, IEA based on XPR1 (Hsa)
- Naa60 (N(alpha)-acetyltransferase 60): implicated via orthology, IEA based on NAA60 (Hsa)
- NaPi-III (Na[+]-dependent inorganic phosphate cotransporter type III): implicated via orthology, IEA based on SLC20A2 (Hsa), Slc20a2 (Mmu)
- Pvf1 (PDGF- and VEGF-related factor 1): implicated via orthology, IEA based on PDGFB (Hsa)
- Pvr (PDGF- and VEGF-receptor related): implicated via orthology, IEA based on PDGFRB (Hsa)
- PXo (P[[i]]-sensitive XPR1 orthologue): implicated via orthology, IEA based on XPR1 (Hsa)
- tobi (target of brain insulin): implicated via orthology, IEA based on MYORG (Hsa), Myorg (Mmu)

Further genes annotated to more specific terms (6):
- CG11164 (uncharacterized protein)
- CG13690 (uncharacterized protein)
- CG30105 (uncharacterized protein)
- CG3165 (uncharacterized protein)
- fal (falten)
- Lsm11 (Lsm11)
